P lineages variant
Caenorhabditis elegans, WormBase phenotype annotations

The descendants of any of the P precursor cells exhibit variations in developmental programs compared to their counterparts in control animals.

Identifier: WBPhenotype:0000099
Parent terms: is a cell physiology phenotype; is a postembryonic cell lineage variant
Child terms with annotated genes: vulval cell lineage variant (36)

Genes whose perturbation gives this phenotype (23):
- bar-1 (Beta-catenin/armadillo-related protein 1): (allele) WBPaper00005344
- ced-3 (Cell death protein 3 subunit p17): (RNAi) WBPaper00024253
- egl-18 (Putative transcription factor egl-18): (allele) WBPaper00004408
- F55A8.7: (allele) WBPaper00004408
- gex-3 (Membrane-associated protein gex-3): (allele) WBPaper00039986
- lin-15: (allele) WBPaper00005344
- lin-15A (Protein lin-15A): (allele) WBPaper00005344
- lin-15B (Protein lin-15B): (allele) WBPaper00005344
- lin-26 (Transcription factor lin-26): (allele) WBPaper00004408
- lin-39 (Homeobox protein lin-39): (allele) WB:WBVar00089691
- mig-14 (Protein wntless homolog): (allele) WBPaper00004408
- mpk-1 (Mitogen-activated protein kinase mpk-1): (allele) WB:WBVar00088295
- pie-1 (Pharynx and intestine in excess protein 1): (RNAi) WBPaper00026622
- pry-1 (Axin-like protein pry-1): (allele) WBPaper00005344
- R06B9.7: (allele) WBPaper00004408
- R06C1.15: (allele) WBPaper00039986
- sem-4 (Spalt-like protein sem-4): (allele) WBPaper00004408
- soc-2 (Leucine-rich repeat protein soc-2): (RNAi) WBPaper00005344
- tcl-2 (T-cell defective protein 2): (allele) WBPaper00005832
- unc-3 (Transcription factor unc-3): (allele) WBPaper00032217
- unc-83 (KASH domain-containing protein;Nuclear migration protein unc-83): (allele) WBPaper00039986
- unc-84 (Nuclear migration and anchoring protein unc-84): (allele) WBPaper00039986
- wve-1 (WH2 domain-containing protein;Wiskott-Aldrich syndrome protein family member): (allele) WBPaper00039986

Further genes annotated to more specific terms (33):
- bed-3 (Zinc finger BED domain-containing protein 3)
- C37A2.t1 (tRNA-Cys)
- cdf-1 (Cation diffusion facilitator family protein 1;Zinc transporter 1)
- chw-1 (CHp/Wrch Rho-like protein homolog)
- cog-1 (Homeobox domain-containing protein)
- cwn-1 (Protein Wnt-1)
- cye-1 (G1/S-specific cyclin-E)
- egl-15 (Myoblast growth factor receptor egl-15;receptor protein-tyrosine kinase)
- egl-20 (Protein Wnt)
- epc-1 (Enhancer of polycomb-like protein)
- F22E12.3 (ShKT domain-containing protein)
- gldi-8 (C2H2-type domain-containing protein)
- hmg-1.2 (High mobility group protein 1.2)
- let-60 (Ras protein let-60)
- lin-1 (ETS domain-containing protein)
- lin-17 (Frizzled-4)
- lin-18 (Inactive tyrosine-protein kinase RYK)
- lin-25 (Protein lin-25)
- lin-31 (Protein lin-31)
- lin-44 (Abnormal cell lineage protein 44)
- mab-5 (Homeobox protein mab-5)
- mek-2 (Dual specificity mitogen-activated protein kinase kinase mek-2)
- mig-2 (Ras-related C3 botulinum toxin substrate 1;Signal recognition particle protein)
- osm-11 (Notch ligand osm-11)
- pop-1 (Protein pop-1)
- R03C1.6 (ncRNA)
- ref-1 (Regulator of fusion ref-1)
- sem-5 (Sex muscle abnormal protein 5)
- set-2 (Histone-lysine N-methyltransferase set-2)
- sos-1 (Son of sevenless homolog)
- sptf-3 (Specificity protein transcription factor 3)
- sup-17 (Disintegrin and metalloproteinase domain-containing protein 10 homolog)
- Y111B2A.34 (ncRNA)
